Organism: Homo sapiens
Source: Enrichr library COMPARTMENTS Curated 2025
Set type: proteins located in a subcellular compartment
Resource: https://compartments.jensenlab.org/Search

Genes (379):
GJB2, ANK3, DSG2, EIF4G2, IQGAP1, AFDN, MPP7, AKAP6, JAG1, BAIAP2, CDC42BPA, CLDN17, WNK3, MYH2, MAP3K1, AMOTL2, GJD3, LNX1, STRN, WTIP, NECTIN2, RASIP1, NPHP4, UBN1, STEAP1,
CLDN2, OPALIN, MPP3, CADM1, AOC1, NDRG1, PKN1, TJP3, PLPP3, DNMBP, PVR, SCN4B, CLDN10, NHERF4, PTPRK, PARD6G, ANK2, CYTH3, PRKCI, CDCA3, PDLIM7, KLHL24, FLRT1, CCDC85B, DSG4,
CLDN34, PRKCZ, STARD10, TJP1, VSIG10, COL17A1, CCDC85A, CTNND2, STXBP6, SYMPK, CNOT12, SDCBP, PALS2, CDH9, MYADM, RHOA, CRB2, SH3BP1, PROC, CDH17, S100A11, GJC3, ILDR2, POF1B, OBSL1,
DLG5, CDH8, GJD4, FGF13, AMOTL1, CDH11, CLDN1, PKP4, DLL1, BAIAP2L2, FRS2, FRMD4A, OCLN, CDH6, FLNA, CLDN12, KIRREL1, RND1, FRMD5, HEPACAM, AQP3, F11R, TRIM29, JAML, PARD6A,
FXYD1, CLDN7, FAT2, DSG1, CDH12, CLDN11, PIGU, CLDN6, LRRC7, TMEM65, PDLIM1, SYNM, PGM5, CRB3, SHROOM4, GJA9, ILDR1, GJE1, LIN7B, KCNA5, GJA4, KRIT1, PIK3CA, CNN3, RIGI,
CLDN25, MARVELD2, CNN2, TLN1, CDH4, LLGL2, WDR1, PRICKLE4, RAP2B, GJB1, JAM2, VCL, LIMD1, ESAM, CDH2, PDLIM2, ARHGAP24, PTPRJ, CEACAM1, EPCAM, CLDN23, PCDH1, PKP3, AJUBA, VSIG10L2,
CCDC85C, RAP1B, CNKSR3, TMOD3, CDH19, CRB1, DLG1, GJA8, FLOT1, SHROOM2, ALOX15B, FRMPD2, IGSF11, FRMD4B, RPGRIP1L, ARVCF, PANX1, GJB7, MAP2K2, NPHS1, ITGB3, AHI1, PKN2, CADM3, HPN,
ADGRL3, NHS, CTNND1, PERP, CYTH1, ACTG1, KIRREL3, ADD1, PLEKHG5, CGNL1, JAM3, CLDN22, CDH5, TEK, CCN3, AQP7, CLDN19, CDH18, POTEF, SNAP23, LUZP1, SIRT2, FERMT2, B4GALT1, CD53,
PKP1, CLDN4, ADGRB1, ASH1L, CDC42EP1, CDC42EP4, ACTN1, EPB41L3, STX3, CDH15, OCEL1, TMEM47, CTNNA2, GJA10, IGSF5, PDLIM5, CLDN20, IGSF21, ZYX, FAT1, LDB3, DSG3, PTK7, PODXL, CAMSAP3,
TENM2, CDSN, PLXDC1, SDCCAG8, SORBS1, AMOT, LIMS1, EVPL, SCRIB, TIAM1, NOTCH1, MLC1, SHROOM1, PAK4, CTNNA1, BAIAP2L1, LIN7A, CASK, CLDN8, NF2, PDLIM4, HMCN1, VANGL2, PTPRM, SRC,
MAPK15, MAGI2, MTDH, MYO1E, CGN, NECTIN4, MPP2, GJA5, NPHP1, RCAN1, CDH13, JUP, PATJ, LSR, KIF20B, RAP2C, PDLIM3, SCN1B, SHROOM3, ARHGAP17, FLOT2, JCAD, YAP1, CXADR, PARD3,
CLDN18, CTNNB1, CLDN14, SAPCD2, SLC8A1, LIN7C, RAB10, CLDN9, LIMS2, CLDN3, KIRREL2, FZR1, CDH10, DSC3, ANXA2, SCN5A, CDHR3, CDH26, DES, AMTN, NOL6, GJA1, TWF1, WNK4, CTNNA3,
MAGI3, PPP1CA, AHNAK, PDZD2, KRT18, COL13A1, RAB13, GJB6, PLEKHG4B, GJB4, CNKSR1, PARK7, NECTIN3, LLGL1, RAPGEF2, PDZD11, PTPRU, CLDN5, TRPV4, KAZN, KIFC3, CADM4, PLEKHA7, TGFBR1, PKP2,
RDX, ANXA1, USP53, GRHL2, FGFRL1, PECAM1, CDH20, GJB5, APOLD1, POPDC1, CLIC4, HEG1, NIBAN2, CDH24, GJB3, NPHS2, GJA3, CLMP, PXDN, FSCN1, CLDN24, CLDN15, YWHAH, MARVELD3, EPPK1,
YBX3, TJP2, CDH22, ECT2, GJD2, ATP1B1, NECTIN1, MICALL2, PNN, EPHA2, PARD6B, TBCD, CLDN16, DSPP, MSN, AJM1, PANX3, BMPR2, FLRT2, GJC2, CDC42BPB, RANGRF, PALS1, ABI2, SIPA1L3,
AJAP1, PARD3B, EZR, MPP4

Gene list: CELL-CELL JUNCTION
